positive regulation of epithelial cell migration
Drosophila melanogaster, Gene Ontology annotations

Any process that activates or increases the frequency, rate or extent of epithelial cell migration.

Identifier: GO:0010634
Parent terms: is a regulation of epithelial cell migration; is a positive regulation of cell migration
Regulates: positively regulates epithelial cell migration
Child terms with annotated genes: positive regulation of border follicle cell migration (39)
Aspect: biological process
Evidence codes: IBA biological aspect of ancestor; IEA electronic annotation

Genes annotated directly (1):
- sl (small wing): involved in, IBA; IEA

Further genes annotated to more specific terms (39):
aop slbo Krn Hrs Pvf1 Rac1 tai par-1 Orc3 Pvr Egfr Catsup sqh Pi3K92E Tie chico puc Cbl ttk vn Gli spi zip shg mbc
bsk vir Rme-8 kay Akt kis hep grk Hrb27C slmb Diap1 InR spri kuz
